Organism: Xenopus laevis
Source: Alliance of Genome Resources disease annotations
Further genes annotated only to more specific terms: 533
Evidence codes: IEA electronic annotation

Associated genes (190):
- asxl1.L: marker via orthology, IEA based on ASXL1 (Hsa)
- ddr2.L (discoidin domain receptor tyrosine kinase 2 L homeolog): implicated via orthology, IEA based on DDR2 (Hsa)
- rhoa.L: marker via orthology, IEA based on RHOA (Hsa)
- tsc2.S: marker via orthology, IEA based on TSC2 (Hsa)
- erbb2.S: marker via orthology, IEA based on ERBB2 (Hsa)
- ccne1.L: marker via orthology, IEA based on CCNE1 (Hsa)
- ptgs2.S: marker via orthology, IEA based on PTGS2 (Hsa)
- ptpn13.L: marker via orthology, IEA based on PTPN13 (Hsa)
- brd7.L: marker via orthology, IEA based on BRD7 (Hsa)
- kmt2d.L: marker via orthology, IEA based on KMT2D (Hsa)
- muc5ac.S: marker via orthology, IEA based on MUC5AC (Hsa)
- fgf1.S: marker via orthology, IEA based on FGF1 (Hsa)
- smad10.L: marker via orthology, IEA based on SMAD4 (Hsa)
- vegfa.S: marker via orthology, IEA based on VEGFA (Hsa)
- prex1.S: implicated via orthology, IEA based on PREX1 (Hsa)
- ctnna1.S: marker via orthology, IEA based on CTNNA1 (Hsa)
- mta1.L: marker via orthology, IEA based on MTA1 (Hsa)
- clptm1l.S: marker via orthology, IEA based on CLPTM1L (Hsa)
- smo.L: marker via orthology, IEA based on SMO (Hsa)
- smad4.L: marker via orthology, IEA based on SMAD4 (Hsa)
- slc7a5.S: marker via orthology, IEA based on SLC7A5 (Hsa)
- stk11.S: marker via orthology, IEA based on STK11 (Hsa)
- cdkn1a.S: marker via orthology, IEA based on CDKN1A (Hsa)
- comt.S: implicated via orthology, IEA based on COMT (Hsa)
- muc5ac.L: marker via orthology, IEA based on MUC5AC (Hsa)
- erbb4.L: marker via orthology, IEA based on ERBB4 (Hsa)
- cav1.L: marker via orthology, IEA based on CAV1 (Hsa)
- st14.S (suppression of tumorigenicity 14 S homeolog): marker via orthology, IEA based on ST14 (Hsa)
- birc5.S: marker via orthology, IEA based on BIRC5 (Hsa)
- rictor.S: marker via orthology, IEA based on RICTOR (Hsa)
- pdgfa.L: marker via orthology, IEA based on PDGFA (Hsa)
- il18.L (interleukin 18 gene 1 L homeolog): marker via orthology, IEA based on IL18 (Hsa)
- fgfr2.S: implicated via orthology, IEA based on FGFR2 (Hsa)
- pagr1.S: marker via orthology, IEA based on PAGR1 (Hsa)
- fgfr2.L: implicated via orthology, IEA based on FGFR2 (Hsa)
- btk.L: marker via orthology, IEA based on BTK (Hsa)
- cblb.L: marker via orthology, IEA based on CBLB (Hsa)
- rela.L: marker via orthology, IEA based on RELA (Hsa)
- ptgs2.L (prostaglandin-endoperoxide synthase 2 L homeolog): marker via orthology, IEA based on PTGS2 (Hsa)
- tsc2.L: marker via orthology, IEA based on TSC2 (Hsa)
- lamc2.L: marker via orthology, IEA based on LAMC2 (Hsa)
- runx1.L: marker via orthology, IEA based on RUNX1 (Hsa)
- adam28.2.L (ADAM metallopeptidase domain 28, gene 2 L homeolog): implicated via orthology, IEA based on ADAM28 (Hsa)
- vegfc.L: marker via orthology, IEA based on VEGFC (Hsa)
- ccne1.S: marker via orthology, IEA based on CCNE1 (Hsa)
- crp.2.L: implicated via orthology, IEA based on CRP (Hsa)
- crp.2.S: implicated via orthology, IEA based on CRP (Hsa)
- prex1.L: implicated via orthology, IEA based on PREX1 (Hsa)
- pik3ca.L: marker via orthology, IEA based on PIK3CA (Hsa)
- epha2.L: marker via orthology, IEA based on EPHA2 (Hsa)
- pdgfb.S: marker via orthology, IEA based on PDGFB (Hsa)
- pik3ca.S: marker via orthology, IEA based on PIK3CA (Hsa)
- sod2.L: marker via orthology, IEA based on SOD2 (Hsa)
- ptger2.S: marker via orthology, IEA based on PTGER2 (Hsa)
- tert.L: marker via orthology, IEA based on TERT (Hsa)
- rela.S: marker via orthology, IEA based on RELA (Hsa)
- comt.2.S: implicated via orthology, IEA based on COMT (Hsa)
- sox2.L: marker via orthology, IEA based on SOX2 (Hsa)
- crp.L: implicated via orthology, IEA based on CRP (Hsa)
- vegfc.S (vascular endothelial growth factor C S homeolog): marker via orthology, IEA based on VEGFC (Hsa)
- mmp9.2.L: marker via orthology, IEA based on MMP9 (Hsa)
- runx1.S (RUNX family transcription factor 1 S homeolog): marker via orthology, IEA based on RUNX1 (Hsa)
- ptger2.L: marker via orthology, IEA based on PTGER2 (Hsa)
- timp3.S: marker via orthology, IEA based on TIMP3 (Hsa)
- ctnnb1.S: marker via orthology, IEA based on CTNNB1 (Hsa)
- socs3l.S: marker via orthology, IEA based on SOCS3 (Hsa)
- ehmt2.L: marker via orthology, IEA based on EHMT2 (Hsa)
- nme2.L: marker via orthology, IEA based on NME2 (Hsa)
- itgb1.S: marker via orthology, IEA based on ITGB1 (Hsa)
- socs2.L: marker via orthology, IEA based on SOCS2 (Hsa)
- ttr.L: marker via orthology, IEA based on TTR (Hsa)
- crp.4.L: implicated via orthology, IEA based on CRP (Hsa)
- barhl2.S: marker via orthology, IEA based on BARHL2 (Hsa)
- iqsec1.S: marker via orthology, IEA based on IQSEC1 (Hsa)
- birc5.L: marker via orthology, IEA based on BIRC5 (Hsa)
- axl.S: marker via orthology, IEA based on AXL (Hsa)
- ptk2.L: marker via orthology, IEA based on PTK2 (Hsa)
- cxcl12.L: marker via orthology, IEA based on CXCL12 (Hsa)
- casp9.S: implicated via orthology, IEA based on CASP9 (Hsa)
- ret.L (ret proto-oncogene L homeolog): marker via orthology, IEA based on RET (Hsa)
- wrap53.L: marker via orthology, IEA based on WRAP53 (Hsa)
- nos3.L: implicated via orthology, IEA based on NOS3 (Hsa)
- cxcr4.S: marker via orthology, IEA based on CXCR4 (Hsa)
- cdh1.L: marker via orthology, IEA based on CDH1 (Hsa)
- bsg.S: marker via orthology, IEA based on BSG (Hsa)
- st14.L: marker via orthology, IEA based on ST14 (Hsa)
- il18.S: marker via orthology, IEA based on IL18 (Hsa)
- clu.L: implicated via orthology, IEA based on CLU (Hsa)
- arhgap5.S: marker via orthology, IEA based on ARHGAP5 (Hsa)
- kmt2d.S: marker via orthology, IEA based on KMT2D (Hsa)
- sod2.S: marker via orthology, IEA based on SOD2 (Hsa)
- cxcl12.S: marker via orthology, IEA based on CXCL12 (Hsa)
- birc5l.S: marker via orthology, IEA based on BIRC5 (Hsa)
- vegfa.L: marker via orthology, IEA based on VEGFA (Hsa)
- nme2.S (NME/NM23 nucleoside diphosphate kinase 2 S homeolog): marker via orthology, IEA based on NME2 (Hsa)
- ctnnb1.L: marker via orthology, IEA based on CTNNB1 (Hsa)
- ddr2l.S: implicated via orthology, IEA based on DDR2 (Hsa)
- gpx3.L: implicated via orthology, IEA based on GPX3 (Hsa)
- stk11.L: marker via orthology, IEA based on STK11 (Hsa)
- asxl1.S: marker via orthology, IEA based on ASXL1 (Hsa)
- ddr2.S (discoidin domain receptor tyrosine kinase 2 S homeolog): implicated via orthology, IEA based on DDR2 (Hsa)
- foxa1.S: marker via orthology, IEA based on FOXA1 (Hsa)
- pagr1.L: marker via orthology, IEA based on PAGR1 (Hsa)
- cycs.S: implicated via orthology, IEA based on CYCS (Hsa)
- itgb1.L: marker via orthology, IEA based on ITGB1 (Hsa)
- tymp.L: marker via orthology, IEA based on TYMP (Hsa)
- aicda.L: marker via orthology, IEA based on AICDA (Hsa)
- tp53.S: implicated via orthology, IEA based on TP53 (Hsa)
- fgf1.L: marker via orthology, IEA based on FGF1 (Hsa)
- pik3cb.L: marker via orthology, IEA based on PIK3CB (Hsa)
- bcl2.S: marker via orthology, IEA based on BCL2 (Hsa)
- arhgap5.L: marker via orthology, IEA based on ARHGAP5 (Hsa)
- adgrb1.L: marker via orthology, IEA based on ADGRB1 (Hsa)
- erbb4.S (erb-b2 receptor tyrosine kinase 4 S homeolog): marker via orthology, IEA based on ERBB4 (Hsa)
- comt.L: implicated via orthology, IEA based on COMT (Hsa)
- msh2.L: marker via orthology, IEA based on MSH2 (Hsa)
- epha2.S: marker via orthology, IEA based on EPHA2 (Hsa)
- pdgfa.S: marker via orthology, IEA based on PDGFA (Hsa)
- birc5l.L: marker via orthology, IEA based on BIRC5 (Hsa)
- smo.S: marker via orthology, IEA based on SMO (Hsa)
- axl.L (AXL receptor tyrosine kinase L homeolog): marker via orthology, IEA based on AXL (Hsa)
- vegfd.L: marker via orthology, IEA based on VEGFD (Hsa)
- ccnd2.L: marker via orthology, IEA based on CCND2 (Hsa)
- bambi.S: marker via orthology, IEA based on BAMBI (Hsa)
- sox2.S: marker via orthology, IEA based on SOX2 (Hsa)
- bcl2.L: marker via orthology, IEA based on BCL2 (Hsa)
- cdh1.S: marker via orthology, IEA based on CDH1 (Hsa)
- cd40.L: implicated via orthology, IEA based on CD40 (Hsa)
- ttr.S (transthyretin S homeolog): marker via orthology, IEA based on TTR (Hsa)
- foxa1.L: marker via orthology, IEA based on FOXA1 (Hsa)
- sncg.S: marker via orthology, IEA based on SNCG (Hsa)
- iqsec1.L: marker via orthology, IEA based on IQSEC1 (Hsa)
- rictor.L: marker via orthology, IEA based on RICTOR (Hsa)
- barhl2.L: marker via orthology, IEA based on BARHL2 (Hsa)
- skp2.L: marker via orthology, IEA based on SKP2 (Hsa)
- ddr1.L: marker via orthology, IEA based on DDR1 (Hsa)
- cdkn1a.L (cyclin-dependent kinase inhibitor 1A L homeolog): marker via orthology, IEA based on CDKN1A (Hsa)
- smad10.S: marker via orthology, IEA based on SMAD4 (Hsa)
- rhoa.S: marker via orthology, IEA based on RHOA (Hsa)
- ctnna1.L: marker via orthology, IEA based on CTNNA1 (Hsa)
- cxcr4.L: marker via orthology, IEA based on CXCR4 (Hsa)
- fas.S: implicated via orthology, IEA based on FAS (Hsa)
- adgrb1.S: marker via orthology, IEA based on ADGRB1 (Hsa)
- cbl.L: marker via orthology, IEA based on CBL (Hsa)
- cd44.L: implicated via orthology, IEA based on CD44 (Hsa)
- pdpk1.L: marker via orthology, IEA based on PDPK1 (Hsa)
- pebp1.2.L: marker via orthology, IEA based on PEBP1 (Hsa)
- tp53.L: implicated via orthology, IEA based on TP53 (Hsa)
- socs2.S: marker via orthology, IEA based on SOCS2 (Hsa)
- bag1.L: marker via orthology, IEA based on BAG1 (Hsa)
- ddr1.S: marker via orthology, IEA based on DDR1 (Hsa)
- cd40.S (CD40 molecule, TNF receptor superfamily member 5 S homeolog): implicated via orthology, IEA based on CD40 (Hsa)
- mmp3.L: implicated via orthology, IEA based on MMP3 (Hsa)
- adam28.2.S: implicated via orthology, IEA based on ADAM28 (Hsa)
- gpx3.S: implicated via orthology, IEA based on GPX3 (Hsa)
- mmp2.S: marker via orthology, IEA based on MMP2 (Hsa)
- cav1.S: marker via orthology, IEA based on CAV1 (Hsa)
- ccnd2.S: marker via orthology, IEA based on CCND2 (Hsa)
- mmp9.S: marker via orthology, IEA based on MMP9 (Hsa)
- pik3cb.S: marker via orthology, IEA based on PIK3CB (Hsa)
- ret.S (ret proto-oncogene S homeolog): marker via orthology, IEA based on RET (Hsa)
- mmp9.2.S: marker via orthology, IEA based on MMP9 (Hsa)
- ebag9.L: marker via orthology, IEA based on EBAG9 (Hsa)
- pten.L: marker via orthology, IEA based on PTEN (Hsa)
- pdgfb.L: marker via orthology, IEA based on PDGFB (Hsa)
- bambi.L: marker via orthology, IEA based on BAMBI (Hsa)
- cblb.S: marker via orthology, IEA based on CBLB (Hsa)
- cbl.S: marker via orthology, IEA based on CBL (Hsa)
- pten.S (phosphatase and tensin homolog S homeolog): marker via orthology, IEA based on PTEN (Hsa)
- slc7a5.L: marker via orthology, IEA based on SLC7A5 (Hsa)
- sncg.L: marker via orthology, IEA based on SNCG (Hsa)
- ptk2.S: marker via orthology, IEA based on PTK2 (Hsa)
- rhoa.2.S: marker via orthology, IEA based on RHOA (Hsa)
- aicda.S: marker via orthology, IEA based on AICDA (Hsa)
- cycs.L: implicated via orthology, IEA based on CYCS (Hsa)
- bsg.L: marker via orthology, IEA based on BSG (Hsa)
- mta1.S: marker via orthology, IEA based on MTA1 (Hsa)
- ebag9.S: marker via orthology, IEA based on EBAG9 (Hsa)
- erbb3.L: marker via orthology, IEA based on ERBB3 (Hsa)
- pebp1.2.S: marker via orthology, IEA based on PEBP1 (Hsa)
- socs3.S: marker via orthology, IEA based on SOCS3 (Hsa)
- cd44.S: implicated via orthology, IEA based on CD44 (Hsa)
- erbb2.L: marker via orthology, IEA based on ERBB2 (Hsa)
- pdpk1.S (3-phosphoinositide dependent protein kinase 1 S homeolog): marker via orthology, IEA based on PDPK1 (Hsa)
- ogg1.L: implicated via orthology, IEA based on OGG1 (Hsa)
- erbb3.S: marker via orthology, IEA based on ERBB3 (Hsa)
- timp3.L (TIMP metallopeptidase inhibitor 3 L homeolog): marker via orthology, IEA based on TIMP3 (Hsa)
- socs3l.L: marker via orthology, IEA based on SOCS3 (Hsa)
- socs3.L: marker via orthology, IEA based on SOCS3 (Hsa)
- smad4.S: marker via orthology, IEA based on SMAD4 (Hsa)

Disease: lymphatic system disease
An immune system disease that is located in the lymphatic system.
Identifier: DOID:75
Synonyms: disease of lympoid system; disorder of lymphatic system; disorder of lymph node and lymphatics; disorder of lymphoid system; lymphangiopathy; lymphatic disease
Parent terms: is a immune system disease; is a Hemic and Lymphatic Diseases
Child terms with annotated genes: lymphatic system cancer (344); Hennekam syndrome (6); lymphoproliferative syndrome (463); splenic disease (34); histiocytosis (23); lymphedema (37); thymus gland disease (2); Lymphatic Abnormalities (14); Lymphangiectasis (6); lymph node disease (42)
